Organism: Mus musculus
Source: Enrichr library MGI Mammalian Phenotype Level 4 2024
Set type: genes associated with a phenotype
Resource: http://www.informatics.jax.org/

Genes (41):
Pcbp2 Tulp4 Psph Brd2 Npat H13 Unk Kifbp Traf6 MORC2 Col4a2 Actn4 Sh3pxd2a Arhgap31 Setd5 Myo9a Arid2 Adamts3 Casz1 Trim45 Atg16l1 Hmgxb3 Pbx1 Ehbp1l1 Slc20a2
Cyfip2 Polb Ssr2 Nsun2 Coro1c Crim1 Pdzk1 Atp11a Prmt7 Slc13a4 Tent5c Cirsr Chtop Mybphl Rpgrip1l Baiap2

Gene set: Subcutaneous Edema MP:0013848
